Organism: Mus musculus
Source: TFLink, small- and large-scale evidence (part 2 of 3)

Targets, continued:
Cit, Zzz3, Matr3, Ezh2, Naa12, Ugcg, Kcnc4, Paxip1, Atp6v0a1, Kbtbd8, Ccdc159, Erh, Anxa4, Siral2, Gm527, Pop4, Hs3st3b1, Scamp4, Nsd2, Ccdc184, Ruvbl2, Ltbp1, Srgap3, Nrxn2, Mis18bp1,
Dnajc3, Fam111a, Senp8, Cacna2d2, Psmc3ip, Man2a2, Tbc1d24, Nicn1, Rae1, Hoxd3, Fmnl3, Pars2, Atp6ap1, Park7, Prrc2a, Nfatc2, Lrrd1, Mettl9, Gnaq, Ints11, Ifrd2, Amdhd2, Tlk2, Rpl30, Ccin,
Pcif1, Noc2l, Cfap300, Cdc16, Rai1, Nab2, Smchd1, 1110004F10Rik, Gskip, Iftap, Slc25a36, Acat2, L3hypdh, Lyrm7, Acot7, Flna, Rabgap1l, Nploc4, Lcp1, Cpne5, Robo2, Wwp1, Ryk, Arid4a, Faap24,
Mettl22, Edem1, Slc35e1, Cep70, Trappc3, Sin3b, Adamts5, Prdx1, Sqor, Psmd12, Ablim1, Ell2, Syt11, Hdac4, Hmgb1, Sar1b, Snrnp35, H13, Gnb3, Cnnm4, Ddah1, Zfand5, Atpaf2, Ncln, Mrps6,
Hoxc9, Nt5dc3, Bfsp2, Cox7c, Coq8a, Lrig2, Ppard, Sec63, Snx16, Nek11, Ptpa, Dbi, Gsx2, Ppp3cb, Nucleolin, Wdpcp, Uhrf1, Stx2, Dlgap5, Pitpnm1, Idua, Cenpw, Glrx, Nono, Serhl,
Upb1, Fam184a, Prpf31, Kndc1, Spef1l, Chst13, Erfe, Zpbp, Nol12, Rbm5, Nob1, Tmtc4, Tti2, Otulin, Slc7a1, Gstcd, B2m, Nosip, Ccl9, Hsdl1, Hecw2, Mcoln2, Nck1, Gm42878, Cdpf1,
Mgrn1, Pcyox1l, Chadl, Ccdc34, Grn, Mplkip, Fam53a, Cep290, Ubn1, Rogdi, Serf1, Klf3, Ssh2, Evi5l, Col6a1, Cd99l2, Dap, Hoxa2, Akr1d1, Stx6, Txndc2, Actb, Dhx33, Naa38, Fdft1,
Srek1ip1, Dcaf4, Fbln2, Rere, Ccne1, Matcap1, Atp5po, Usp18, Snai1, Ddx31, Nr2f6, Pnpla7, Arl6ip6, Armh1, Nabp2, Ap3d1, Tchp, Nlgn2, Fahd2a, Herpud2, Adpgk, Trim75, Trgv7, Tifab, Ift140,
Dock11, Epc1, Gmds, Kctd7, Ddx21, Fam76b, Ly75, Brca2, Rpl35a, Rad51b, Ppp1r11, 2410137M14Rik, Tom1, Recql5, Tmco1, Topors, Kansl1, Pkp4, Zfp12, Dhx38, Kyat1, Polg2, Gnb2, Gpr39, Haus3,
Zfp865, Ppm1l, Mgat1, Clybl, Tbk1, Sqstm1, Wdr77, Sanbr, Kif1b, Hint3, Pank3, Mospd2, Dennd2b, Nkiras1, Smc3, Tmed2, Fbxw5, Gps2, Mroh5, Yif1a, Wdr6, Utp3, Adgb, Uxs1, Btbd10,
Pitpna, Shd, Gm10941, Fbp1, Tor1aip2, Grina, Gm1123, Farp2, Ccdc117, Ppp1ca, Lrif1, Usp48, Ighv3-5, Arf4, Ago1, Gata3os, Slc68a2, Itpr1, Mbd6, Spef2, Pank2, Srpk2, Foxa1, Pnpt1, Adam32,
Dnajb5, Drgx, Abcd1, Oxr1, Zbtb8os, Mapre1, Ndufa5, Crebl2, Kdm8, Fcho1, Btbd2, Lypd2, Nkapd1, Mog, H1f1, Bclaf3, Afap1l1, Myl2, Tm2d2, Ccdc57, Azin2, Mmgt1, Nars1, Casp9, Cd3d,
Itm2c, Myl4, Rrp7a, Apeh, Cfap54, Lrrc42, Abhd2, Kbtbd6, Zfp422, Zbtb12, Arhgef40, Gm42669, Pmf1, Ankfy1, Pag1, Fip1l1, Skp1, Fam98c, Abl2, Fam184b, Klhl15, Anapc13, Mtmr9, Ncapd2, Trim29,
Vegfa, Dipk2a, S100pbp, Nbeal1, Maco1, N4bp2l2, Strada, Atp5f1b, Rps20, Pbld1, Itsn1, Rbpms, Mef2a, Pld3, Slitrk3, Irf1, Rtraf, Eif3h, Sugp1, Agap3, Metap1, Kiaa0100, Mrap2, Mpst, Gal3st3,
Agbl3, Timm8b, Gm26920, Mthfr, Kdm1a, Nrde2, Cacnb4, Rhoh, Fam107b, Nap1l4, Pcf11, Smc6, Ugp2, Ncoa5, Rrm1, Bcl7a, Aasdhppt, Suz12, Dazap1, Eif3f, Dgkb, Myrf, Rnf139, Mrpl35, Sik2,
Hpn, Tmem223, Gm26938, Gmip, Mrpl50, Ufl1, Timm50, Dtwd1, Rsrc2, Stk38, Spata32, Racgap1, Eif3e, Mrps14, Kbtbd2, Slc36a1, Tspan14, Romo1, Lrrc28, Rab35, Dnmt1, Rpa1, Tbc1d20, Timm10b, Cep78,
Eif4b, Shkbp1, Lrrc46, Lyrm9, Ercc6l2, Vax1, Rnf207, B9d1, Pbrm1, Snrnp40, Zfp709, Cbr1b, Trbj2-1, Slc15a3, Tcaf1, Brf1, Psmg1, Usp42, Rnf14, Apoc2, Dop1b, Dok2, Fkbp1b, Ebpl, Gys1,
Ccdc66, Traj3, Cimip2c, Arid5a, Rtf2, Ywhae, Nr1h2, Fam220a, Abi2, Frg2f1, Palb2, Pts, Cfap46, Nlgn3, Rack1, Cyp4x1, Usp2, H2aj, Ttf1, Cerkl, Tm2d1, Zmynd19, Prmt6, Afap1, Tango2,
Calm2, Orc4, Htatsf1, Htra4, H2ac23, Invs, Ddx27, Brd7, Nek2, Mrps16, Ahctf1, Fam221a, Nhp2, Meis1, Acad9, C1qbp, Cbx6, Ddx46, Gars1, Abcb8, Atp6v0a2, Tssk6, Prkch, Gng14, Pinlyp,
Cenpu, Kdelr2, Ctsz, Ddx47, Plppr2, Ptcra, Rasgrf2, Ppp1r2, Slc26a2, Gsk3b, Ncoa7, Esrra, Mavs, Lef1, Prpf4b, Ccdc126, Fbl, Sdhaf3, Ap2a1, Eef1g, Stx16, Clic5, Smarce1, Nsun6, Trap1,
Me2, Satb2, Cyp3a25, Tcirg1, Foxj2, Zfp518a, Dck, Man1a, Ubr5, Arhgef37, Zgpat, Stx1b, St6gal1, Hcfc1, Bcr, Slc22a29, Atxn3, Cep97, Lnpk, Nasp, Gtf3c5, Aph1c, Dusp1, Zfp503, Zc3h3,
Zfp688, Oxsm, Ubl7, Ppp1cc, Zer1, Hmg20a, Hes5, Tap2, Sh2d6, Rer1, Ppp2r5a, Mrps17, Fbxl12, Tnfaip1, Mgst2, Yipf3, Sort1, Dnlz, Tmem129, Actn4, Lrrc73, Fbxo41, Uros, Slc75a1, Tm9sf1,
Abca7, Bckdk, Map2k1, Usp12, Eif4g1, Agpat3, Snrnp200, Rpl22, Timeless, Erich1, Chtop, Susd3, Slc35e3, Greb1l, Efcab6, Tada2b, Tspoap1, Pknox2, Adck2, Parp14, Smo, Ppfia3, Dars1, Def8, Tnrc6b,
Prok1, Rprd2, Exd2, Stam2, Lrrc27, Plscr1, Pwwp3a, Gm29609, Agrn, Srsf7, Ccdc28b, Rab5a, Lpcat4, Dpyd, Pcnt, Zmiz1, Adipor1, Zfp329, Wipf2, Man1b1, Usf3, Ctbs, Il10rb, Snx22, Il4ra,
Chrdl2, Hps3, Gon7, Pdcd5, Piezo1, Ndufs1, Gm5617, Traj24, Prmt5, Ptp4a2, Hsp90b1, Cnot6l, Ift25, Selenop, Slc4a7, Mrpl20, Rpusd1, Rbbp5, Slc35b1, Mkks, Trappc4, Micos10, Wac, Sh2b2, Tmem123,
Izumo4, Etfa, Gtf2h1, Nprl2, Afmid, Tspo, Gls, Atox1, Prkag2, Srsf1, Copg1, Vmn2r51, Snx1, Zbtb7b, Oplah, Erlin2, Eps8l2, Cyb561d1, Fastkd1, Lancl1, Agfg1, Cilk1, Dad1, Kcnn4, Mettl25b,
Zdhhc24, Pms1, Tmem131, Uba52, Syncrip, Plrg1, Rasef, Mysm1, Rex1bd, Zfp326, Fchsd1, Rab5b, Cux2, Eif5a2, Tnfaip8, Rab1a, Cnnm3, Eif4g3, Cyp20a1, Idi1, Selplg, Mybphl, Baz1b, Zc3h18, Tigd3,
Ptk2b, Coa8, Pms2, Lrrtm3, Rcn2, Ybx1, Pold4, Cenpa, Swap70, Mlec, Cysrt1, Sirt4, Them6, Ighv1-47, Tmem247, Tfg, Zfp689, Copb1, Banf1, Pdxdc1, B3gnt5, Asxl3, Ift172, Gfra3, Amotl1,
Trappc2, Scn1b, Med13l, Rnf31, Cacna1e, Zfp105, Mroh8, Etfdh, Sec62, Setd1a, Sephs2, Gucy1a1, Fam151b, Zfpm2, Lrrc63, Slc20a1, Man1c1, Rbis, Ash1l, Araf, Msmo1, Cd160, Spata1, Exosc5, Kcnj6,
Polr2k, Zmat1, Sptan1, Cdk12, Pik3c3, Srp14, Sf3b2, Mrpl48, Hnrnpl, Pcmtd1, Pafah1b1, Efhc1, Fryl, Rfx5, Scamp3, Serpini1, Dab1, Calhm2, Jkamp, Celf3, Strn3, Tmem143, Tfpt, Tmem205, Prob1,
Atxn7l2, Gen1, Rpl24, Slc43a1, Pxn, Phf6, Cnot12, Grwd1, Cd8b1, Gm10840, Sbno1, H2ac11, Tap1, Cpsf1, Svbp, Stx5a, Sgpl1, Hcfc1r1, Gpatch3, Ints1, Fuca1, Dgcr6, Ncor2, Rpl36, Rps14,
Smim14, Timm13, Dlgap4, Lrp6, Vipr1, Tas1r1, Figla, H2ac6, Ube2g1, Fbxo33, Tasor, Pex19, Bbc3, Hs3st1, Kif24, Jun, Sar1a, Tmx2, Fus, Sft2d2, Atp6v0e2, Zng1, Fam185a, Slc1a3, Fbxo32,
Eif4e2, Ripk2, Agl, Spice1, Atp6v1a, Arfrp1, Gata6, Grhl1, Hoxa7, Tab3, Galnt14, Nr4a1, Zcrb1, Lpar2, Dph5, Taf11, Mafa, Hnrnpa0, Pgc, Serp1, Parl, Ovol2, Akap9, Gm9776, Osbpl11,
Vps18, Zbtb9, Apbb3, Dtnb, Mpc2, Ikzf4, Rab30, Zfp157, Zw10, Fhl2, Cct5, Dock4, Cstad, Atp11c, Flt3l, Aven, Tbc1d10a, Tmco6, Tent5a, Gins1, Ewsr1, Ankrd37, Lypla1, Yes1, Kif21b,
Hira, Saxo6, Rbmxl1, Sacm1l, Nufip1, Hmgcll1, N4bp1, Cspp1, Srp68, Crcp, Kif16b, Dpy19l4, Sidt1, Trpc4ap, Upf3a, Itga6, Gpr101, Lats2, Slc30a5, Copz1, Pttg1, Smurf2, Trnau1ap, Serpinf1, Gm42791,
Gmfg, Fbxw11, Naa16, Col4a3, Slc2a3, Stk38l, Itfg1, Itk, Dbnl, Alkbh4, Dhdh, Ywhag, Gnpnat1, Kcnb1, Triap1, Gadd45g, Rpn1, Dcaf11, Ttc13, Slc25a11, Dhx58, Vldlr, Xxylt1, Fscn1, Odf2,
Arsa, Tanc1, Txndc5, C1qtnf2, Slc33a2, Cercam, Timcc, Rbpj, Glrx5, Tctn1, Mex3a, Rab36, Surf2, Eif4ebp2, Ankra2, R3hdm1, Ypel2, Nckipsd, Gpkow, Rfc3, Zc3h15, Cited2, Smco2, Rpl10, Terb1,
Zbtb40, Xpo4, Itga11, Polr2j, Uqcrh, Lsp1, Glrx3, Ddit4, Stag2, Txn1, Tssc4, Vps37c, Dgkg, Rwdd1, Guca2b, Exoc8, Otud4, Gtf3c6, Scmh1, Taf4, Asf1a, Hnrnpa3, Abca1, Tcl1, Tspo2,
Dlc1, Sema4c, Rad17, Siae, Pcsk4, Rfwd3, Lamtor3, Tars2, Slc38a11, Rbm20, Prf1, Nemp1, Tlnrd1, Mtmr12, Txndc11, Dcun1d3, Sap30bp, Ppdpf, Zfp410, Ttc7, Lta4h, Bin2, Bag4, Ints5, Pip4k2b,
Trim24, Cox15, Irf2bp2, Rbpms2, Atxn7l3, Dclre1c, Ttll3, Wdr4, Ap1ar, Pbp2, Rhbdd3, Ndufs3, Psmc4, Stom, Fgf12, Pigyl, Fkbp2, Cep164, Unc13c, Catsper2, Cstf2, Xrcc1, Gosr2, Tm6sf2, Dctd,
Slc39a13, Ninj2, Lsm3, Slc25a28, Ovca2, Yars2, Meig1, Prr12, Ppp1r3f, Virma, Plin5, Cab39l, Aldh1l2, Vps33a, Gm13547, Mettl1, Tfb2m, Sit1, Col19a1, Trpm5, Herc3, Kdm3a, Fancc, Med9, Trip10,
Egfem1, Cnp, Rims3, Mgat4b, Cnksr1, Git1, Fnbp1, Trit1, St6galnac6, Tbl1xr1, Myh9, Myo1d, Gse1, P4ha1, Nmnat1, Zfp719, Arsb, Gtpbp10, Cst3, Tedc1, Gm9958, Hook3, Garin1b, Ypel3, Myh8,
Epo, A930003A15Rik, Exosc1, Supt16, Fv1, Pdcd4, Oaz2, Pacrgl, Polr1d, Cdk2ap2, Nipsnap1, Thap11, Lman2, Ahcy, Rcsd1, Ubiad1, Cdc5l, Pofut2, Nol7, Dis3, Anapc15, Hadhb, Hspa5, Ascc3, Pole4,
Trmt1, Shroom3, Zfp668, Naa60, Bcat2, Mpv17l2, 4933424G06Rik, Tgfbr2, Brme1, Tmem87b, Pgrmc2, Hnrnph1, Osbpl9, Phc3, Pgk1, Junb, Pskh1, Pard3, Dnah17, Sertad3, Stat5a, Ppme1, Scaf4, Sp5, Ttyh1,
Fbxo36, Tlk1, Prkab1, Qpctl, Sod1, Dcp2, Ankrd13b, Rab11b, Gmcl1, Yy2, Brd9, Ube2l3, Mdp1, Nr2e1, 2210016L21Rik, Ndufa2, Fam149b, Trrap, Polh, Ctnna3, Cops7a, Sugct, Setd6, Nudt2, Arl3,
Rnf41, Gpr37, Sbk2, Nup155, Yipf5, Bace1, Ppat, Tk1, Myef2, Abhd12, Tmem245, Sh3glb2, Cetn4, Cox8a, Itga2b, Mrm1, Cdnf, Prkcz, Pimreg, Bckdha, Ccnk, Abhd13, Ripk3, Primpol, Dusp10,
Zfp644, Cep41, Lipo3, Fam20b, H3c2, Dhtkd1, Fgf23, Slx4, Ttbk2, Trank1, Abcd4, Lrrc14, Abhd17c, Pomt1, Bola3, Tspyl1, Cct3, Ap4m1, Wdr3, Rfx3, Rimkla, Hcfc2, Smarcc1, Disc1, Zfp280c,
Incenp, Adamtsl4, Dmac2l, Wdr73, Cep95, Col7a1, Nup107, Tapbp, Pnpla3, Max, Atf2, Dexi, Ccdc62, Zfp120, Meis2, Mterf4, U2af1, Gna11, Mei4, Blzf1, Asxl1, Capn10, Trmt9b, Arhgap45, Bmp2k,
L2hgdh, Creb5, Tsen15, Acadsb, Ppp3ca, Flot1, Cpt2, Tfpi2, Jdp2, 6430548M08Rik, Cnot4, 9530068E07Rik, Gfra1, H2bc7, Krcc1, Trpm2, Mrpl30, Fut8, Cth, Ipo5, Socs4, Inka1, Gngt2, Ptbp2, Atp2b4,
Dbf4, Ndufa7, Wdr46, Rps6ka3, Acaca, Cuedc1, Mcm4, Helz, Atad2, Aire, Ppp1r16b, Zfp995, Rp2, Kazn, Slc17a5, Ltbp4, Dmap1, Vps72, Mitf, Tns4, Sdhb, Mief1, Rfc5, Immp1l, Atf4,
Top3b, Exosc9, Vmp1, Gnal, Emc2, Nedd8, Vps37d, Ddx23, Ndufaf1, Nus1, Ppp2r3d, Nhlrc2, Ggnbp2, Bfar, Hnrnpm, Klhdc10, Ric3, Ckb, Qtman, Rps15, Slc39a3, Ywhab, Snx3, Zfp395, Coa4,
Wdtc1, Rassf5, Ppil3, Styx, Ccnb1, Btf3l4, Sardh, Pus7l, Exd1, Wdr89, Ddhd2, Creb3l2, Cct2, Pjvk, Tcf19, Mapkapk5, Rad50, Dlg5, Sdad1, Exoc2, St8sia3, Prrx2, Ulbp1, Btf3, Ankrd66,
Map2k3, Irf3, Upf2, Cacna2d4, Tfdp2, Vma22, Nr2c2, Rangap1, Usp53, Ccdc137, Bri3, Fbxo21, Cox6b1, Rpl18a, Mtch1, Rps19, Katnal1, Tmem97, Pus1, Thra, Dusp11, Rbm3, Ddx51, Rps6ka2, Adprs,
Mapkap1, Ndel1, Odc1, Kif13b, Sun3, Ctu2, Slc7a6os, Cfap410, Bnip1, Smad3, Cd3e, Arhgef38, Ssbp1, Tsen54, Mlxipl, Tsfm, Dpp3, Chmp1b2, Ercc4, Helb, Fam216a, Trav15-1-dv6-1, Lix1l, Ube2d3, Nup50,
Arid2, Alg5, Ccdc24, Tsc2, Dctn4, Clpp, Prpf40b, Brwd3, Uimc1, Ngrn, Zyg11b, Acad8, Grcc10, Ppp4r1, Tent5c, Atg13, Thoc1, Aurka, Paics, Sp2, Pum1, Golga3, Ndufaf8, Rab14, Slc25a22,
Gnl3, Zfp267, Rpgrip1l, Ttc39d, Son, Fbxo46, Nrn1, Atf6b, Gm5784, Mcfd2, Creld2, Cd69, Vps35, Mrpl49, Pold1, Mpped2, Prr14, Chrnd, Wnk2, Fmo2, Lrpprc, Gpatch2l, Fh1, Ccdc201, Ano6,
Synj2, Mcm7, Ap2b1, Isca2, Bcas2, B3galt5, Shoc2, Slc39a6, Psma1, Dll4, Tmed9, Dnajc8, Ercc8, Aff1, Slc24a5, Pcyt1a, Prkcsh, Rwdd3, Tmem87a, Nanp, Magohb, Fam222b, Zfp82, Rln1, Snrpd1,
Diaph1, Klhl28, Adam28, Exoc3l, Nek8, Piga, Pfkfb2, Mgst3, Prdm9, Tut4, Prkdc, Pola1, Stt3b, Nsdhl, Pcdha4b, Galns, Dcbld1, Dpysl2, Cdc42, Rbsn, Crlf3, Cggbp1, Trim42, Txndc9, Cnn2,
Txnip, Nagk, Yju2, Amn1, Tor3a, Dhx32, Slc18b1, Kat6a, Parp4, Tpd52l2, Arpc5, Gigyf2, Kcne5, Swsap1, Fbn1, Zfp846, Gfus, Pisd, Mlf1, Cdx1, Mif, Grk6, Rnf149, Cdiptos, Tcerg1,
Bcl3, Morn2, Gm13889, F2rl1, Dennd4a, Slc16a3, Rrm2, Stmn1, Coq6, Hivep2, Srsf2, G3bp1, Cog7, Stil, Fkbp7, Mrap, Ankrd12, Pigl, Zscan22, Mab21l2, Wdfy1, 1700010I14Rik, Ydjc, Vmac, Stox1,
Nudc, Rreb1, Sde2, Aprt, Pex1, Dag1, Gm10762, Wdr19, Hook2, Ampd2, Ppil1, Kcp, Tnfaip3, Dip2b, Kcnh2, Aldh1a2, Ergic3, Cyb5d1, Ano2, Prmt7, 1810024B03Rik, Anxa6, Map6, Brf2, Llgl1,
Arl13b, Psme3ip1, Wdr26, Nr4a3, Tdrd3, Kif3b, Zfp667, Cic, Ddost, Kctd6, Pds5a, D7Ertd443e, Qrsl1, Tmem242, Lcat, Mfap1b, Rpl31, Jmjd1c, Reln, Dmtf1, Mt3, Fam13a, Pgd, Psmc2, Cfap251,
Adnp, Surf4, Fxr2, Pdcd11, Fam47e, Ripor2, Runx1t1, Fbxo11, Pdpr, Taf3, Stk4, H2bc18, Snapin, Znrf3, Zfp628, Srsf5, Nudt3, Tmem44, Tmem192, Slc25a42, Nmral1, Wdr44, Taf12, Cd6, Kcnk5,
Lefty1, Qsox1, Tmem273, Ppm1d, Wipi2, Hexim2, Lhx2, Zfp106, Nipsnap3a, Mical3, Dnajc24, Hykk, Mrto4, Kdm2b, Kazald1, Ddhd1, LTO1, Prpf38a, Zfp207, Trim37, Mfsd2b, Traj4, Zfand4, Zfp961, Dvl2,
Wdr81, Arfip2, Zfp703, Zfp62, Epha3, Usp28, Eeig2, Dzip1l, Ube2i, Men1, Anapc2, Dkc1, Macrod2, Rab21, Rgl1, Fsip2, Acvrl1, Zfp72, Mypop, Ccng2, Psd4, Arid1b, Glg1, Pde3b, Pnkd,
Mrps27, Nt5c, Ubash3a, Selenoh, Osbp, Irf9, Xrcc2, Ube2v1, Csnk1e, Tmem39b, Glt1d1, Pin1, Phc2, Rnf181, Gne, Ncbp3, Zranb1, Aco2, Zfp740, Tmem231, Psen1, Bahd1, Adam17, Rnf34, Tnpo2,
Smim29, Pitx3, Cnpy3, Tmem175, Prorsd1, Snx17, Ctns, Oser1, Zfp715, Fdxr, Ss18, Frmd6, Ranbp10, Ddx17, Ssb, Gm10643, Dgke, Ccdc181, Ak5, Zfp9, Nsun7, Bnip3l, Ciz1, Lsm11, Oxld1,
Ntng2, Nol9, Xylt2, Xtbd1, Ankhd1, Ccdc68, Ankrd2, Gcn1, Mpp4, Rrbp1, Slc25a29, Slc16a10, Pabir1, Trappc9, Polr2l, Kif9, Ankrd9, Esrrg, Mrpl14, Ccnf, Snx11, Shmt1, Gfm1, Actr10, Nwd1,
Poglut1, Mrpl10, Csnk2a2, Tbck, Rpl32, Atp5f1d, Gtf2f1, Rorc, Sinhcaf, Crat, Eif2s2, Gata3, Ankrd54, Gart, Cntrob, Atp9b, Melk, Ube2b, Rasl11b, Dmxl1, Rgs20, Fam219a, Kirrel3, Prkn, Erbb2,
Tmem86b, Phldb1, Chd1, Pcmtd2, Map3k14, Srebf1, Ccdc32, Dclre1b, Txlna, Micall2, Ankrd50, Rps9, C2cd4b, Rgs9, Zscan26, Kifc5b, H2bc21, Phka2, Slc9d1, Sys1, Slc14a1, Iqce, Letm1, Eif5, Fabp7,
Rabac1, Exosc4, Gng7, Scn9a, Sec23b, Arl2bp, Trbv31, Alkbh8, Tm7sf2, Xpc, Vps4a, Ccl22, Prox1, Csf1, Rcor1, Zbtb11, Pigs, Tmod2, Syk, Sp100, Atp7a, Cripto, Cyp4f13, Acaa1a, Sec61b,
Polr2e, Tollip, Tmem243, Gpank1, Tceanc, Mpz, P3h2, Bcl2l1, Mbd2, Zfp747, Atp1b1, Mark2, Por, Ccdc121rt3, Trmt10a, Zbed6, Nmd3, Pigm, Gtf2h5, Tmem164, Slc1a1, Traj23, Zfp322a, Gtf2a1, Zc3h12b,
Gtf3c2, Zfand2a, Tnfsf14, Det1, Vav2, Rnf220, Cndp1, Prkar1a, Vps13a, Srxn1, Rxra, Unc45a, Mknk2, Rpl6, Pus3, Vps8, Slc25a48, Rnf26, Armc1, Supt3, Actr1b, Rhbdd2, Zfp119b, Drg1, Rab18,
Thyn1, Chrna6, Sec11c, Jph4, Cep126, Bltp3a, Slc46a3, Gper1, Dot1l, Uhrf2, Usp31, C1d, Cyp24a1, Gm11149, Cep295, Rhbdd1, Sbds, Cox5b-ps, L1cam, Emc7, Gpr180, Nacad, Zfp580, Inpp5k, Gm21976,
Sertad1, Paip2b, Mvb12b, Ass1, Nln, Ylpm1, Frzb, Efcab7, Atpaf1, Slc6a17, Adam3, Osmr, Gramd4, Inpp5f, Mtmr2, Khdc4, Phlpp2, Sac3d1, Ccdc43, Ppil6, Ezh1, Sdcbp2, Cenpc1, Csnk1g1, Tsnax,
Prr14l, Imp4, Dnajc21, Heatr5a, Gm5475, Zfp65, Ppp1r9a, Mms22l, Podxl, Use1, Midn, Edem3, Eed, Psmb1, Fhl1, Tspyl4, Tmub2, Pank4, Papss1, Spo11, Golph3l, Dedd, Arb2a, Mettl25, Il3ra,
Dixdc1, Zfp558, Slc5a9, Smpd2, Cav3, Rps13, Adss2, Zzef1, Mpp2, Stam, Zdhhc2, Wdr18, Ctbp1, Trappc8, Ccdc102a, Trmo, Nos1ap, Tulp3, Acan, Ascl3, Creb1, Prorp, Slc24a2, Esco1, Arl15,
Phactr3, Rad23a, Sf3b3, Crmp1, Camk1, Il17rd, Smg8, Chrna10, Zfp386, Ramac, Nmbr, Slc27a4, Gps1, Cdc20b, Slc25a33, Jph3, C8g, Ins2, Ppwd1, Trpm3, Kdm4c, Yrdc, Slc8a3, Igfbp2, Angptl2,
Stk40, Kctd15, Selenof, Scimp, Jpt2, Rbbp4, Ccdc18, Disp3, Umad1, Ppih, Cmtr1, Msto1, Col5a3, Magt1, Tmem54, Ap4b1, Mtmr4, BC024978, Senp3, Rhbg, Gprin3, Stk25, Rmc1, Mas1, Golt1a,
Srsf11, Jmjd6, Zhx2, Get1, Snupn, Wasl, Nutf2, Ivns1abp, Actn3, Myo19, Dpm1, Tecr, Hps6, Ap1s1, Rpp30, Gstm4, Bbip1, Vpreb1a, Abcf1, Scfd1, Phkg2, Ergic1, D630011A20Rik, Ankzf1, Impa2,
Sptssa, Cdh5, Uqcrc2, Ahsa2, Kars1, Actl6b, Mterf2, Cdc40, Ttc23l, Trim28, Naga, Ecel1, Ddi2, Sh3kbp1, Rbl2, Spring1, H2ac8, Vgll4, Amer1, E2f3, Chid1, Zfp160, Tmem216, Srcap, Atp5if1,
Nkiras2, Ythdc1, Hibadh, Bach1, Ccl5, Preb, Adgrb1, Mef2d, Aco1, Smarca4, Mesd, Fbxl6, Tbc1d8b, Foxk2, Epha5, Sgta, Usp10, Sdcbp, Dhrs7b, Ube3b, Cuta, Actr6, Dnajb1, Fam228a, Bop1,
Iqgap1, Ccdc163, Plk3, Fn3krp, Cc2d1b, Bltp1, Taf9, Gm20503, Snrpe, Ncapg, Atp6v0d2, Plcl1, Ido1, Rars2, Trmt44, Ints6, Tmprss13, Stard13, Mthfd1, Epb41, Abr, Atg10, Nsmaf, Frat2, Khk,
Cog4, Pou2af3, Tmem179b, Mphosph6, Zwilch, Lrfn2, Qki, Itgb1bp1, Rab19, Pcyt2, Rps6ka5, Hnrnpa2b1, Slc43a3, Chd5, Septin2, Fbxo22, Wapl, Nip7, Hycc2, Evc2, Irs2, Shisa5, Dnajc9, Ccdc61, Oat,
Rps3, Zfp653, Nxf1, Malt1, Tnfrsf23, Rnf212, Zfp619, Myo6, Rapgef6, Ube2m, Traj41, Ado, Map1lc3a, Rbm39, Odad2, Tbr1, Ubxn7, Bms1, Ubr2, Psmd13, 4930444P10Rik, Cbfb, Ring1, Ndc80, Dyrk3,
Yme1l1, Rps29, Hebp1, Zbtb38, Mpnd, Atxn2l, Plscr2, Rabep1, Sipa1l1, Dcaf10, F8a, Cplane2, Extl3, Rfesd, Slc45a4, Fads2, Unc45b, Plekha2, Echdc1, Isy1, Apoc3, Glul, Ndufb3, Ankmy2, Ltbp2,
Rabl2, Tspan3, Il10ra, Nudt9, Rgs2, Kif18b, Nudt21, Top3a, Rnf38, Dsg2, Rufy1, Atp7b, Trp73, Sgtb, Top2b, Haus8, Psat1, Rpe, Radx, Lipt1, Prkra, Flywch1, Ifih1, Map2k7, Aftph,
Hdhd2, Fam8a1, St3gal3, Eny2, Sap30, Rap1gds1, Pde8a, Rbm38, Baz2a, Gabpa, Cisd2, Gata2, Prickle1, Tpgs2, Gfod1, Vwc2, Xpo5, Tram1, Atg16l2, Caml, Plagl2, Pla2g5, Iah1, Mcam, Atrip,
Kcnj9, Apc, Ofd1, Best1, Eif2s1, Taok3, Klf4, Mrpl9, Afg1l, Sgk2, Agfg2, Smdt1, Aspm, Slc2a6, Tstd3, Mylip, Camkmt, Srp9, Ctnnbl1, Gorasp2, Usp39, Mrps18c, Nxph1, Ppp1r21, Sema3f,
Wdr36, Tnk1, Gm49486, Arid4b, Runx3, Mff, Ypel5, Pias4, Itih3, Paqr6, Mrpl44, Trim23, Hsdl2, Tmem161a, Col27a1, Prpf4, Rnf40, Rpf2, Afdn, Mto1, Zfp148, Pik3r6, Klf2, Spa17, Pygo2,
Nlrc3, Spag9, Ccnl2, Pla2g2a, Serac1, Faap100, Kdg4, Psmd8, Rps12, Tyw3, Ubr4, Mcu, Dhrs7, Efcc1, Slc30a6, Polr2f, Tnfsf9, H6pd, Mrpl13, Phrf1, Snx2, Mtdh, Gins4, Cldnd1, Abitram,
Dicer1, Il17ra, Eprs1, Gpsm1, Tmem219, Cryz, Mtx2, Rlf, Apmap, Rpain, Zfp661, Elmod3, Clpb, Cln8, Atp13a3, Tcf20, Neu3, Mnat1, Nfxl1, Pex10, Plekha1, Abi1, Tex261, Cpap, Polr3g,
Megf6, Snrpg, Tmem170, Lxn, Pdcd7, Arhgap35, Stxbp1, Tvp23b, Rfx2, Acsl6, Uprt, Ercc1, Mrpl52, Prpf19, Rbm27, Fancf, Ubtd1, Sec61g, Adamts1, Med19, Trappc13, Mcts1, Slc35e2, Mettl3, Ptov1,
Esyt1, Rpl38, Ints12, Zkscan6, Ntng1, Prdx5, Mrpl1, Zfp827, Aldh7a1, Gnb1l, Tex13b, Jup, Eral1, Borcs8, Psenen, Stk17b, Sphk1, Myl6, Fam168b, Emb, Uso1, Prkar1b, Ddrgk1, Ldah, Snx32,
Ube2e2, Asic2, Kat8, Cygb, Phf24, Cdv3, Atp6v0d1, Tmem237, Ndufs2, Snx25, Ahsa1, Eme1, Snrpd2, Inip, Slc22a5, Inpp5a, Mecom, Sec14l1, Abhd18, Foxp2, Hnrnpr, Cenpb, Krr1, Riok3, Lratd1,
Gpsm2, Strip1, Lrrk2, Scml4, Drc11l, Hltf, Mamstr, Dap3, Patl1, Strip2, Osgin2, Golt1b, Vps37a, Arfgap3, Hmgcs1, Micu1, Nup93, Lmo1, Ndufaf3, Akap8, Enc1, Aldh18a1, Dcun1d2, Has3, Ptpn20,
Marcks, Rab28, Mfap1a, Kctd20, Cct4, Nfx1, Dimt1, Angel1, Tbc1d4, Thap7, Dtd1, Ccnt2, Nkx3-1, Nucks1, Fbxo9, Uqcc4, Nsun4, Pard6b, Cabp2, Zdhhc5, Asb15, Lcn4, Pdia6, Prdm10, Ncbp2,
Prr29, Celf2, Aqp11, Shcbp1l, Rag1, Wipf1, Per3, Ogfod2, Bak1, Ift54, Cyb5a, Nagpa, Dennd1c, Rptor, Shisa9, Tmed10, Egln1, Mtmr14, 9430015G10Rik, Ccdc171, Gm20458, Spdye4b, Rnf150, Acy1, Pef1,
Scfd2, Stag1, Art5, Med12, AK157302, Lrrc49, Hif1a, Emid1, Sned1, Camk2g, Gm10720, Crb3, Rnf146, Brms1, Adam11, Lamp5, Gss, Fhip1a, Dph7, Atp5mf, Csnk2b, Rpl21, Tbx21, Pdpk1, Elovl5,
Rd3, Scamp2, Hsp90ab1, Arhgap39, Zscan2, Foxred1, Arrdc3, Lyar, Srsf4, Mtss1, Mt2, Pabpc4, Gtpbp6, Ranbp2, Adcy3, Anks3, Wdr43, Brinp2, Rplp0, Tbc1d31, Prkca, Isoc2b, Trim59, Nfia, Vim,
Slc25a39, Hpf1, Adgrg1, Acsf2, Kiaa0895, Gbp8, Cript, Cox8c, Ckap5, Pofut1, Arhgef7, Msh5, Tspyl2, Zdhhc6, Crybg2, Chd2, Notch4, Srrd, Cks2, Taok2, Dera, Ralgds, Gpr139, Phf23, Tmem42,
Akip1, Ppp2r3c, Fank1, Ptf1a, Slc25a4, Kmt2e, Tomm70a, Hes6, Rad52, Sacs, Nrxn3, Rab37, Rap2a, Adcyap1r1, Mrps18b, Plec, Gm3739, Kcnn2, Efnb2, Zfp446, Cplx3, Amz1, Chst12, Ube2j2, Klhl18,
Rbm28, Cog8, D430041D05Rik, Nusap1, Washc1, Ppt2, Tmem79, Sri, Rpa3, Eif4ebp1, Git2, Trav13-5, Polrmt, Mmut, Myo10, Btbd3, Ung, Eif2s3y, Ptp4a1, Pcbp1, Greb1, Glt6d2, Calcrl, Rpl19, B3galt6,
B9d2, Parp10, Abi3, Slc44a1, Ciao3, Mcee, Chmp5, Fbxl20, Calm3, Rapsn, Sbspon, Tmem70, Atg16l1, Ube3d, Zfp696, Slc12a4, Dynlt3, Lgmn, Nceh1, Hspd1, Clcc1, Fhit, Ubxn2b, Dph1, Snrpd3,
Sbno2, Fzd4, Cops5, Zc3h6, Espl1, Unc13d, Pcolce, C1qtnf1, Dda1, Cdk5, Trappc11, Ablim2, Gata1, Zfp553, Cmtm2b, Mettl18, Marcksl1, Piwil4, Syngr4, Zgrf1, Trappc2l, Calcoco1, Polr3e, Psap, Morc2a,
Msh6, Cbln2, Rictor, Jrk, Sdf2l1, Nav1, Entpd6, Chchd3, Pgap2, Keap1, Rras, Ets2, Dmrtb1, Mapre2, Ostc, Armc2, Timm21, Gtf2ird1, Dcaf6, Azi2, Bicdl1, Gxylt1, Akirin1, Txnrd1, Lipa,
Cln5, Trmt1l, Rnf123, Dnajb9, Pgam1, Pdlim5, Fkbp5, Chsy1, Lamb2, Nfs1, Galr3, Plekhj1, Wdr5, Tcp11l2, Arrdc2, Atp5mc2, Manf, Ahi1, Fdps, Ndufa12, Sigmar1, Mat2b, Atp5mc1, Spata17, Esrp2,
Peg10, Scrib, Tmtc3, Sec16b, Eif3g, Fam204a, Cand1, Aen, Arpc4, Gal, Atp1b3, Acvr1, Peak1, Sdf4, Vti1b, Lmf1, Acad11, Zfp952, Foxn3, Marchf3, Gipc2, Poc1b, Igsf9b, Nipa2, H2ac7,
Tent5d, Sox4, Tesk1, Mob4, Cdk2ap1, Zfp369, Pde11a, Atxn7l3b, Rab6a, Zfpl1, Med20, Ubxn2a, Hipk2, Tmem127, Foxn2, Rnf130, Pkig, Aldoa, Fbln7, Fam120b, Sh3d19, Zbed3, Prc1, Fancm, Ppp1r14b,
Prr11, Tspan33, Dstyk, Slfn2, Htr1f, Chaf1a, Clec16a, Miga2, Tspan13, Lmo3, Nudt4, Kifc2, Ogfr, Cfap97, Hivep3, Zfyve21, Coro1c, Cav2, Ccpg1, Yars1, Mpp7, Pkm, Zfp639, Adam9, Sugt1,
Phax, Tmem170b, Dmpk, Tzmp1, Kif13a, Rab3ip, Zfp24, Tmem11, Creld1, Lca5l, Piezo2, Or5ac17, D2hgdh, Tada3, Raver1, Oip5, Specc1l, Chad, Stx11, Rab2b, Dnajc2, Rsbn1l, Ddias, Gm5447, Anxa2,
Prkci, Flvcr1, Isoc2a, Mettl13, Lars1, Srgap2, Gtf2i, Aspa, Zfp799, Blmh, Prkd2, Ankrd52, Irf2, Setd1b, Lyzl4, Spats2l, Cnrip1, Nmt1, Nop10, Zfp747l1, Borcs6, Ap3m1, Esrrb, Ckap2l, Adgrb2,
Abca2, Gpatch8, Sla2, Prelid3a, Mfap3, Vps51, Agbl5, Rad1, Amn, Dao, Bnip2, Whamm, Faf1, Spaca9, Nmt2, Zbtb8b, Epb41l2, Asxl2, Elf5, Hist1h2ap, Elmod2, Septin10, Dbr1, Fgfr1op2, Rasgrp4,
Rgl2, Casp2, Morn5, Rxylt1, Echdc2, Rara, Deaf1, Cutc, Slc44a3, Atr, Shld2, Hectd3, Rhoq, Prkag1, Orc5, Gpr107, St3gal2, Tmem256, Cast, Tle4, Trappc1, Cln6, Elovl2, Mdh1, Apbb2,
Adamtsl2, Aplp2, Pdlim4, Rell1, Rprd1a, Riiad1, Pcdh9, Smg5, Sdhd, Zfand3, Crem, Traf4, Carm1, Lrrc66, Cox4i2, Ksr1, Tdrkh, Serinc5, Med28, Eid1, Nfyc, Zbtb14, Or6k6, Zfp128, Dnajb12,
Sec31a, Ube2z, Ak4, Abhd8, Fanci, Ybx2, Cep76, Ttll5, Dhcr24, Sdhc, Ddx3x, Cinp, Fance, Tmsb10, Fbxo31, Zfas1, Wdr59, Gm11939, Mxra8, Rrm2b, Supt20, Rnf44, Atp2b1, Ano7, Lhx4,
Mxi1, Zfyve27, F830045P16Rik, Psmb5, Atrnl1, Anapc11, Grin3b, Gtf2b, Trp53inp2, Ints4, Tomm20, Cpd, Cyhr1, Zfyve1, Zbed4, Slc33a1, Dtymk, Gas2, Psma4, Gemin5, Adprh, Clns1a, Csnk1a1, Dnai7, Setd2

Transcription factor: Notch1 (notch 1)
